Organism: Homo sapiens
Source: Enrichr library Enrichr Users Contributed Lists 2020
Set type: gene lists contributed by users
Resource: https://maayanlab.cloud/Enrichr

Genes (171):
LDHD, ITGA6, NDRG3, ACADM, SETDB1, CCDC152, PYHIN1, NPAS2, KLF2, IFT80, ZSCAN2, CARD6, FBXO17, TRIM24, DDTL, ARHGEF18, POU6F1, LRRC32, MGST2, FOXP3, MIR342, PRR5, CYTH4, TTC39B, TECPR1,
LGALS9B, ALS2CL, TIPE2, SESN3, PHF1, VPS37B, UTRN, MOV10, RGS14, S1PR1, MNDA, TNFRSF14, MTMR3, ATP9A, CCNG2, GPR146, GIMAP4, SLC46A3, CD7, YES1, CD2, SLA2, ANKRD55, SNAI3, ZBP1,
LDLRAD4, NIPAL3, CDC25B, USP18, SELL, NARS2, GIMAP8, GSTT2B, TREML2, TXNIP, USP41P, RASA3, TCP11L2, EPHX1, PGPEP1L, PBXIP1, FRY, GBP4, LGALS9C, IKZF4, TBC1D30, TRIB2, RNF122, LYNX1, ARL5C,
PIK3IP1, ITIH5, PDE11A, SOCS3, RHOQ, KLHL24, PGLYRP2, SAMHD1, GPR34, MBD1, IGFLR1, GSTT2, AKR1B10, PELI1, VPS54, GSTT4, TLR1, SYTL2, CREBRF, IFNGR1, TDRD9, TMEM71, DDT, NT5E, EPCAM,
STAT2, IPCEF1, XKRX, EPC1, UBA7, DENND1C, RRAD, DDR1, IGSF23, MYO5B, AKR1B15, GPR18, ZER1, BEND4, ABTB1, SNX32, CDKN1B, DCLK2, GBP7, GBP5, CNR2, OTUD1, NEAT1, LYNX1-SLURP2, CEP97,
LY6D, ITM2B, DPP4, SH3BP5, FAM20A, LGALS9, PTPN22, SUN2, NEURL3, RTP4, VIM, DNAH8, TXK, P2RY10, CYP2S1, SERINC5, LY6K, CCDC102A, N4BP2L1, ALOX5AP, BCL2, YPEL3, M1AP, SCML4, MXD4,
GSTT1, ITGA4, CHST3, RAMP3, GPRIN3, ECM1, KLHL6, HSH2D, CACNA1B, NOD1, ABCB9, MEX3B, KCNMB4, OSBPL3, HBP1, CCL22, CPM, KAT2B, PARP9, DNAH12, MTURN

Gene list: Genes upregulated in TRIM28 KO over WT CD4 T cells 24 hrs after activation with aCD3 and aCD28
